ICD10:M85
Homo sapiens, DISEASES (Jensen lab), knowledge channel; confidence from 1 to 5

Genes annotated directly: confidence 5, MedlinePlus (13):
- COL1A1 (collagen type I alpha 1 chain)
- IGF1R (insulin like growth factor 1 receptor)
- CYP27B1 (cytochrome P450 family 27 subfamily B member 1)
- THBS2 (thrombospondin 2)
- MMP9 (matrix metallopeptidase 9)
- COL9A2 (collagen type IX alpha 2 chain)
- COL11A1 (collagen type XI alpha 1 chain)
- ACAN (aggrecan)
- ASPN (asporin)
- CILP (cartilage intermediate layer protein)
- COL9A3 (collagen type IX alpha 3 chain)
- MMP2 (matrix metallopeptidase 2)
- IL1A (interleukin 1 alpha)
